Organism: Homo sapiens
Source: ChEA3 tissue library, endocrine glands
Content: genes co-expressed with the factor in samples of this tissue

Co-expressed genes (300):
TMEM61 SPTBN2 SPTBN1 KCNJ13 PHKA1 FBLN1 STXBP5 NF2 WI2-1896O14.1 DCTN1 CNTNAP5 LOC102723475 TNIP1 C1RL C1orf21 PAM ESRRG LAMB2 ERAP1 PARD3B AC013461.1 TBC1D2B PLCL1 LRRC61 RP11-307N16.6
CAB39L EPB41L3 KIF13B RAPGEF5 PRLR GLTPD2 TC2N AP1B1 MYO5A NT5C1B MED28P3 EFCAB14 RGP1 ZBED10P ABCG1 GLS ATP7B UNC119B FMO5 VWA8 PEX5 ALDH3B2 EPN3 NEXMIF ARHGEF37
STAT3 SLC9D1 PDZD8 SREBF2 CTD-2547E10.3 CD59 COBL TAB3 HSFX1 OPLAH ANO6 PIK3R1 ERICH2 COL4A2 KLF17P2 AOPEP CHDH PLCB1 PDE4DIP RAB11FIP5 PCDHAC2 CRACD LANCL1 RNF217 NCOA1
MAP4 NKAIN2 SHROOM3 MORN5 SPTB DMRT2 FGF16 NOMO3 NLRP5 TRAPPC9 MIPEP STEAP3 ESYT1 SETD7 ESRRA ROR2 RARRES2 LMCD1 GCM2 BUB1B-PAK6 PCDHGB1 FBP2 KIF1C LRP10 RTN4
IL1R1 PPM1H RAB15 NDRG2 CPLANE2 GBP2 WDTC1 BX842568.1 MTRNR2L2 TBC1D1 MEGF8 SLC7A4 PCDHAC1 ZBTB45P2 RCAN1 TNFSF10 ADGRG2 PLA2G4A ALAD FLNB ITGAV SYCP2L CASR BUD13P1 PINK1
TNS3 SLAIN1 MGAT4A PSD4 UBE2FP1 PVALB SLC36A1 TMEM200C RP11-1223D19.5 FAM25BP NRG2 RP1-128M12.3 CTNNA1 PTPN23 AL034550.1 IGFL3 FOXN3 CDRT15P1 CAND2 GPR88 BSPRY PCDHGB3 RTN1 SLC4A2 LYNX1
MITF KANSL1L GAS6 CTD-2331H12.5 ATP9A LRRC10B TCAF1P1 COG2 HCAR2 RP11-730A19.9 PALLD MAP7 SYK RIMS3 ADAM23 SEPTIN9 PGM1 SMKR1 AP000322.53 CH507-396I9.3 SYT12 PPM1L CADM4 KIAA1549L TMED10P2
FAM13A MBP TJP2 ANXA7 CFAP144 GREM2 HSPB8 SMARCA2 DEXI FYCO1 TM4SF5 AC110602.1 SUN2 C10orf71 SPECC1L TINF2 RIIAD1 SPMIP3 KLHDC7B CXCL16 HCAR3 ACSL3 SLC12A4 CYP27A1 B4GALNT3
MCC RP11-651K21.1 PRDM4 CFAP95 VMO1 SIK2 AMOT ADGRV1 AMIGO1 SPON1 EXD2 KRT18P34 HAND1 RAB3GAP1 FILIP1L YPEL2 MICOS10-NBL1 HCG4P3 RPS15AP36 ROCK2 SYNJ2BP FAM107B TDRKH CACNA1H SIX1
DAG1 MFSD6 SLC6A1 FAM25C PTH PALM2AKAP2 GATA3 NDST1 ENPP4 NFE2L1 DSC2 NCKIPSD LARGE1 PRSS44P ZFYVE9 PIEZO1 SVIL AFAP1 DLG2 CFB TAPBP PAX1 CCDC86 IL6ST ALDH1A3
CD4 POU2AF2 FIGNL2 ERICH5 ITPRIPL2 CDC42BPB ATP13A2 RPTOR NUDT4B NUDT4P2 IPMK DOP1B CD109 LACC1 XXBAC-BPG116M5.17 UNC13B EXOC6B ARHGEF12 FOXL2 TMEM131 ZC3H7B AC006994.3 TRIM35 CITED2 ANO5
DNAH11 JADE2 SLC22A5 EPHA7 HDLBP EEIG1 RP11-456N14.6 ACTN4 MARCHF10 HOXB2 GCNT1 MYBPC2 EYA2 PRB2 ZNF704 EHF SELENOI PI4KA CRIM1 FAM90A2P TLN1 PRSS21 TBC1D14 KIF3B CGN

Transcription factor: POU3F3 (POU class 3 homeobox 3)
